GO0015670 carbon dioxide transport
Homo sapiens, miEAA, miRWalk GO mature

microRNAs (6):
hsa-miR-148b-3p, hsa-miR-26a-5p, hsa-miR-26b-5p, hsa-miR-320a-3p, hsa-miR-335-5p, hsa-miR-99b-3p
